Organism: Homo sapiens
Source: Harmonizome dataset DrugBank Drug Targets
Set type: drug
Association: protein-drug associations by manual literature curation
Measurement: association by literature curation

Genes (7):
- CHRNA3 (cholinergic receptor nicotinic alpha 3 subunit)
- CYP2A6 (cytochrome P450 family 2 subfamily A member 6)
- CYP2B6 (cytochrome P450 family 2 subfamily B member 6)
- CYP2E1 (cytochrome P450 family 2 subfamily E member 1)
- ORM1 (orosomucoid 1)
- SLC6A2 (solute carrier family 6 member 2)
- SLC6A3 (solute carrier family 6 member 3)

Gene set: Bupropion
A propanone that is propan-1-one substituted by a tert-butylamino group at position 2 and a 3-chlorophenyl group at position 1. (Chemical Entities of Biological Interest Ontology, CHEBI_3219)
Link: http://www.drugbank.ca/drugs/DB01156
